Organism: Candidozyma auris
Source: Gene Ontology annotations
Aspect: biological process
Evidence codes: IEA electronic annotation

Genes annotated directly (3):
- B9J08_002651: acts upstream of or within, IEA
- CJI97_001686: acts upstream of or within, IEA
- CJI97_002704: acts upstream of or within, IEA

GO term: isoleucyl-tRNA aminoacylation
The process of coupling isoleucine to isoleucyl-tRNA, catalyzed by isoleucyl-tRNA synthetase. The isoleucyl-tRNA synthetase is a class-I synthetase. The activated amino acid is transferred to the 2'-OH group of a isoleucine-accetping tRNA. The 2'-O-aminoacyl-tRNA will ultimately migrate to the 3' position via transesterification.
Identifier: GO:0006428
Parent terms: is a tRNA aminoacylation for protein translation
